# cerebrooculofacioskeletal syndrome 4

Organism: Xenopus tropicalis
Source: Alliance of Genome Resources disease annotations
Evidence codes: IEA electronic annotation

A cerebrooculofacioskeletal syndrome that has material basis in homozygous or compound heterozygous mutation in the ERCC1 gene on chromosome 19q13.

Associated genes (1):
- ercc1 (excision repair cross-complementation group 1): implicated via orthology, IEA based on ERCC1 (Hsa)

Identifier: DOID:0080914
Synonyms: COFS4; ERCC1-related condition; ERCC1-RELATED DISORDERS
Parent terms: is a cerebrooculofacioskeletal syndrome; is a arthrogryposis multiplex congenita; is a intellectual disability; is a cataract; is a Craniofacial Abnormalities
